Organism: Homo sapiens
Source: Harmonizome dataset DISEASES Text-mining Gene-Disease Association Evidence Scores
Set type: disease
Association: gene-disease associations from automated text-mining of biomedical literature
Measurement: association by text-mining

Genes (22):
HRK, BLK, BAK1, CLEC2A, CTSA, HSPD1, TNFRSF1A, LARS1, ANXA2, CSH1, CSH2, TNFRSF1B, GNRH1, BRCA1, AMH, SLC2A1, TP53, HSPA4, CD79A, TNF, ACP3, BAX

Gene set: chronic salpingitis
